Organism: Mus musculus
Source: MSigDB 2026.2.Mm, GO biological process

Members (15):
- Tmem201 (transmembrane protein 201)
- Tmem147 (transmembrane protein 147)
- Tor1aip2 (torsin A interacting protein 2)
- Nup155 (nucleoporin 155)
- Grm5 (glutamate receptor, metabotropic 5)
- Lmnb1 (lamin B1)
- Plk1 (polo like kinase 1)
- Ints13 (integrator complex subunit 13)
- Tor1aip1 (torsin A interacting protein 1)
- Nup54 (nucleoporin 54)
- Lmnb2 (lamin B2)
- Lmna (lamin A)
- Sumo1 (small ubiquitin-like modifier 1)
- Nutf2 (nuclear transport factor 2)
- Osbpl8 (oxysterol binding protein-like 8)

Set: GOBP_PROTEIN_LOCALIZATION_TO_NUCLEAR_ENVELOPE
protein localization to nuclear envelope
Exact source: GO:0090435
